ZNF714 (zinc finger protein 714)
Homo sapiens, ChEA3 tissue library, breast

Content: genes co-expressed with the factor in samples of this tissue

Co-expressed genes (300):
ZNF430, ZNF850, ZNF383, ZNF713, ZNF793, ZNF891, ZNF829, MTO1, GABPB2, ZNF566, SCAI, ABRAXAS1, CA5A, RP11-111M22.2, METTL2B, ZNF785, ZNF765, XRCC2, DNAL1, ZFP14, ZNF738, ZNF766, ZNF396, ZNF506, SLC35E3,
TYW5, MORN3, XPNPEP3, ABHD18, RPS6KA5, DMAC2L, AFG2A, NPFFR1, ZNF562, ZNF100, ZNF619, RNF115, PPP5D1P, ZNF726, ZNF674, MMS22L, THAP6, OLA1P3, AP4S1, UBXN2A, TMEM192, PAAF1, SAG, MAPKAPK5, ZNF283,
C2orf81, C2orf92, TVP23C, CYP3A5, ZNF429, MCF2L2, CHST12, CHST6, CSPG4P12, WDR31, TMEM67, KIF6, DRAXIN, CYP20A1, NOPCHAP1, MTRFR, SEC14L6, HELB, SNX29P2, NANOG, ATP6V0A2, CEP135, GTF2IRD2, GALR1, ACBD7,
ZNF8, LRIG2, EFCAB11, ZBTB25, RASEF, ORAI2, TCF23, ZNF250, SCAND2P, CYB5R5, GPR82, NMNAT1, RILPL1, PCBD2, HINFP, FAAP24, GEMIN6, PLCXD1, CCL16, MSH5, AGO3, SLFN12L, OPA3, ACOT11, FRK,
INTU, ZNF154, MEIOC, YIPF4, CNKSR3, SMIM8, CEP78, ALG11, ZNF554, GPALPP1, HYKK, KLRD1, TCEANC2, CRPPA, ZNF724, ZNF546, RPAP2, ZFP30, DAPK2, ZNF483, C5AR2, LINC02210, CCDC30, ZNF611, ASB3,
ZNF665, SANBR, DRC8, LRRC57, RAD51D, TMEM236, PUS7L, CEP152, ZNF708, DACT3, CROCCP3, AICDA, FBXO22, RP3-449O17.1, LYRM7, RP11-44F14.1, ZNF519, PLEKHA5, MIPOL1, CLNK, AC016712.1, INTS6, UQCRHL, RP11-169L17.3, INPP5B,
ZNF445, MPV17L, IFT38, ASPA, IZUMO1, TMEM116, RP11-515E23.1, KPNA5, MITD1, KIR3DX1, MPLKIP, CRYBB2P1, SMIM31, TPTE2P2, ODF2L, RP11-455G16.1, CCDC122, RP11-252A24.2, CATSPERG, TOGARAM2, TBC1D32, ZKSCAN3, ZNF440, ASTN2, CCDC150,
SLC25A16, ATXN3, SIRT5, PCDHGA8, DDX25, NQO2, ZNF681, EXOSC6, AC156455.2, TPM3P9, MBD5, PSPN, FGF13, KLHL33, ABHD1, ATP1A4, CTD-2521M24.4, RP11-2I17.1, RAD9B, RP11-15G8.1, NOS1, CNR2, ADAMTSL3, NKAP, RP11-307A17.2,
GVQW1, RPAIN, SLC16A10, TFAP4, IDO2, RNF125, WHAMM, SULT1B1, TMEM212, ZNF556, EYS, CA5B, C12orf76, ZNF347, ZNF268, NRDE2, LRRC36, ZNF675, ORC4, PTGR2, RP5-1000K24.2, SLC4A5, TMEM266, SKA1, AC136289.1,
ZBTB8A, ZNF549, CFAP221, AP5S1, SLC7A14, SMAD2, LCLAT1, ZNF667, FBXO48, FAM228B, USP8, ZNF844, GSTO2, MDS2, KCTD19, ZNF321P, LRRC74B, ZNF43, PRR3, ADAM32, DHODH, ZNF280D, ZNF471, NIBAN3, LRMDA,
KCNA7, PCDHA10, OR7D2, PKD1L2, ZNF93, NME6, CACNB4, ZNF225, POLR2J3, XKR9, MTPAP, PCDHA4, CCDC125, ZNF568, OAZ3, TSLIG3C, HAUS3, ZNF439, RP11-617J18.1, TOR1AIP2, ZRANB3, KCNJ14, PIGP, PGPEP1, DELEC1,
ZNF385C, ZNF605, CFAP92, SLC9A4, SLC71A3P, ABCB9, MORC4, ASB18, NOL9, CCDC62, ZNF774, AC007040.11, ZNF345, CCDC90B, PNLIPRP1, WDPCP, ZNF716, LINC00680, C4orf36, ZNF493, DUSP28, AGBL4, CCDC66, HAP1, DDX50P1
